Organism: Rattus norvegicus
Source: Gene Ontology annotations
Aspect: molecular function
Evidence codes: IDA direct assay; IEA electronic annotation; IMP mutant phenotype; ISO sequence orthology

Genes annotated directly (3):
- Lepr: enables, IDA PMID:17023527; IMP PMID:17023527; IDA PMID:9070213
- Rxfp2: enables, ISO
- Extl3 (exostosin-like glycosyltransferase 3): enables, IEA; ISO

Genes annotated directly: enables, IEA (7):
- Lhcgr
- Lgr6
- Fshr
- Tshr
- Lgr5
- Lgr4
- Gnrhr

Further genes annotated to more specific terms (12):
Adipor1, Adipor2, Amhr2, Cmklr1, Cmklr2, Gpr173, Igf1r, Insr, Insrr, Mchr1, Mup4l1, Slit2

GO term: protein-hormone receptor activity
Combining with a protein hormone to initiate a change in cell activity.
Identifier: GO:0016500
Parent terms: is a signaling receptor activity
Child terms with annotated genes: follicle-stimulating hormone receptor activity (2); luteinizing hormone receptor activity (1); gonadotropin-releasing hormone receptor activity (2); thyroid-stimulating hormone receptor activity (1); insulin receptor activity (4); melanin-concentrating hormone receptor activity (1); choriogonadotropin hormone receptor activity (1); adipokinetic hormone receptor activity (4); anti-Mullerian hormone receptor activity (1)
